histone H3K79 dimethyltransferase activity
Drosophila melanogaster, Gene Ontology annotations

Catalysis of the reaction: L-lysyl79-[histone H3] + 2 S-adenosyl-L-methionine = 2H+ + N6,N6-methyl-L-lysyl79-[histone H3] + 2 S-adenosyl-L-homocysteine.

Identifier: GO:0120506
Parent terms: is a histone H3K79 methyltransferase activity
Aspect: molecular function
Evidence codes: IMP mutant phenotype

Genes annotated directly (1):
- gpp (grappa): enables, IMP PMID:15371351
